# Eales disease

Organism: Homo sapiens
Source: Enrichr library Rare Diseases GeneRIF ARCHS4 Predictions
Set type: genes associated with a disease
Resource: https://www.ncbi.nlm.nih.gov/gene/about-generif

Genes (200):
ABTB2, AC013444.1, ACOD1, ADGRE2, ADORA2A, ADPRH, AMPD3, APOL2, ARHGAP31, ARID5A, ATF3, B4GALT5, BATF, BATF2, BCL2A1, BCL3, C1QA, C1QC, CASP5, CCL3, CCL3L1, CCL3L3, CCR5, CCRL2, CD163,
CD274, CD40, CD44, CD68, CD80, CD83, CDKN1A, CEBPB, CH507-9B2.1, CHST7, CLCF1, CMPK2, COXFA4L3, CREG1, CRLF2, CSF2, CSF3, CTSZ, CXCL1, CXCL11, CXCL2, CXCL3, CXCL8, CYP27B1, DHX58,
DOT1L, DRAM1, DUSP2, DUSP5, EHD1, EMILIN2, EPOP, EPSTI1, ETV3, FCAMR, FCGRT, FFAR3, FLVCR2, FNIP2, FOLR2, FTL, GADD45B, GBP1, GBP2, GCH1, GPR132, GPR137B, GPR31, GPR42, GPR84,
GRAMD1A, HELZ2, HERC6, ICAM1, IER3, IFI35, IFIH1, IFIT2, IFIT3, IFNB1, IL10, IL10RA, IL15RA, IL1A, IL1B, IL1RN, IL23A, IL27, IL2RA, IL31, IL6, INSIG1, IRAK2, IRF5, IRF7,
ISG15, ISG20, KCNN4, KMO, LACTB, LAP3, LGMN, LILRB1, LILRB2, LILRB4, LILRB5, MAP2K3, MAP3K8, MCOLN2, METRNL, MMP19, MMP9, MOB3C, MSC, MTF1, MX2, NEURL3, NFKB1, NFKB2, NFKBIA,
NFKBIE, NINJ1, NIPAL4, NPC2, NR4A3, OASL, OSCAR, P2RX7, PDGFB, PFKFB3, PIK3R5, PILRA, PIM3, PLAUR, PLK3, PML, PSTPIP2, PTGIR, PTGS2, PTPN1, PTX3, RAB7B, RASL11A, RELB, RGL1,
RIGI, RIPK1, RNASE1, RND1, RNF19B, RP11-12A2.1, RSAD2, SAMSN1, SBNO2, SEMA6B, SERPINB2, SGPP2, SIGLEC1, SLAMF1, SLAMF7, SLC15A3, SLC25A28, SLC2A6, SLC43A2, SLC43A3, SOCS1, SOCS3, SOD2, SPHK1, SPSB1,
SQOR, SRC, STAB1, STAT5A, STX11, TICAM1, TMEM106A, TMEM51, TNF, TNFAIP2, TNFAIP8, TNFRSF1B, TNFSF9, TNIP1, TNIP3, TOM1, TRAF1, TRIP10, TSLP, USP12, USP18, WI2-1896O14.1, XXBAC-BPG116M5.17, ZC3H12A, ZNFX1
